Organism: Homo sapiens
Source: Harmonizome dataset DisGeNET Gene-Disease Associations
Set type: disease
Association: gene-disease associations curated from genetic association studies
Measurement: genetic association by data aggregation from genome-wide association and other genetic association studies

Genes (51):
- ACAD8 (acyl-CoA dehydrogenase family member 8)
- ALB (albumin)
- BTK (Bruton tyrosine kinase)
- CCR3 (C-C motif chemokine receptor 3)
- CD40 (CD40 molecule)
- CD40LG (CD40 ligand)
- COL17A1 (collagen type XVII alpha 1 chain)
- CXCL8 (C-X-C motif chemokine ligand 8)
- CXCR1 (C-X-C motif chemokine receptor 1)
- CXCR2 (C-X-C motif chemokine receptor 2)
- DERL1 (derlin 1)
- ELANE (elastase, neutrophil expressed)
- GALNS (galactosamine (N-acetyl)-6-sulfatase)
- GAST (gastrin)
- GFI1 (growth factor independent 1 transcriptional repressor)
- GLI3 (GLI family zinc finger 3)
- GYPA (glycophorin A (MNS blood group))
- IL10RA (interleukin 10 receptor subunit alpha)
- IL15 (interleukin 15)
- IL17A (interleukin 17A)
- IL25 (interleukin 25)
- IL37 (interleukin 37)
- IL5 (interleukin 5)
- INSRR (insulin receptor related receptor)
- JAK1 (Janus kinase 1)
- JAK2 (Janus kinase 2)
- JAK3 (Janus kinase 3)
- LAD1 (ladinin 1)
- MAP6 (microtubule associated protein 6)
- MEFV (MEFV innate immunity regulator, pyrin)
- MPO (myeloperoxidase)
- MTHFR (methylenetetrahydrofolate reductase)
- NELFCD (negative elongation factor complex member C/D)
- NLRP3 (NLR family pyrin domain containing 3)
- NOD2 (nucleotide binding oligomerization domain containing 2)
- PAGR1 (PAXIP1 associated glutamate rich protein 1)
- PAPPA (pappalysin 1)
- PRDM1 (PR/SET domain 1)
- PSTPIP1 (proline-serine-threonine phosphatase interacting protein 1)
- PTPN6 (protein tyrosine phosphatase non-receptor type 6)
- RAG1 (recombination activating 1)
- SOAT1 (sterol O-acyltransferase 1)
- SRP54 (signal recognition particle 54)
- SYN3 (synapsin III)
- TCIRG1 (T cell immune regulator 1, ATPase H+ transporting V0 subunit a3)
- TG (thyroglobulin)
- TIMP3 (TIMP metallopeptidase inhibitor 3)
- TNF (tumor necrosis factor)
- TRAF3IP2 (TRAF3 interacting protein 2)
- TYK2 (tyrosine kinase 2)
- USP15 (ubiquitin specific peptidase 15)

Gene set: Pyoderma
Pyoderma is a skin infectious disease where the infection is pyogenic causing the formation of pus. (Human Disease Ontology, DOID_4223)
Link: https://www.disgenet.org/browser/0/1/0/C0034212
